Gene list: Human T-cell leukemia virus type 2
Species: Homo sapiens
Database: Enrichr library Rare Diseases AutoRIF Gene Lists
Set type: genes associated with a disease
Resource: https://amp.pharm.mssm.edu/geneshot/

Genes (138):
- ABRA (actin binding Rho activating protein)
- ADAR (adenosine deaminase RNA specific)
- ADARB1 (adenosine deaminase RNA specific B1)
- ARC (activity regulated cytoskeleton associated protein)
- ATG5 (autophagy related 5)
- ATM (ATM serine/threonine kinase)
- BAD (BCL2 associated agonist of cell death)
- BAX (BCL2 associated X, apoptosis regulator)
- BCL11B (BCL11 transcription factor B)
- BCL2 (BCL2 apoptosis regulator)
- BCL2L1 (BCL2 like 1)
- BIRC5 (baculoviral IAP repeat containing 5)
- C3 (complement C3)
- C5 (complement C5)
- CAD (carbamoyl-phosphate synthetase 2, aspartate transcarbamylase, and dihydroorotase)
- CASP3 (caspase 3)
- CCL3 (C-C motif chemokine ligand 3)
- CCL3L1 (C-C motif chemokine ligand 3 like 1)
- CCL4 (C-C motif chemokine ligand 4)
- CCL5 (C-C motif chemokine ligand 5)
- CCR4 (C-C motif chemokine receptor 4)
- CCR5 (C-C motif chemokine receptor 5)
- CD14 (CD14 molecule)
- CD19 (CD19 molecule)
- CD2 (CD2 molecule)
- CD28 (CD28 molecule)
- CD34 (CD34 molecule)
- CD38 (CD38 molecule)
- CD4 (CD4 molecule)
- CD5 (CD5 molecule)
- CD69 (CD69 molecule)
- CD7 (CD7 molecule)
- CD79A (CD79a molecule)
- CDKN1A (cyclin dependent kinase inhibitor 1A)
- CIITA (class II major histocompatibility complex transactivator)
- COIL (coilin)
- CPM (carboxypeptidase M)
- CR2 (complement C3d receptor 2)
- CREB1 (cAMP responsive element binding protein 1)
- CREBBP (CREB binding lysine acetyltransferase)
- CSF3R (colony stimulating factor 3 receptor)
- CXCR4 (C-X-C motif chemokine receptor 4)
- DAO (D-amino acid oxidase)
- EFS (embryonal Fyn-associated substrate)
- EGF (epidermal growth factor)
- EGFR (epidermal growth factor receptor)
- EIF2AK1 (eukaryotic translation initiation factor 2 alpha kinase 1)
- EP300 (EP300 lysine acetyltransferase)
- ERBB2 (erb-b2 receptor tyrosine kinase 2)
- F3 (coagulation factor III, tissue factor)
- FAS (Fas cell surface death receptor)
- FGF2 (fibroblast growth factor 2)
- FKBP4 (FKBP prolyl isomerase 4)
- FOS (Fos proto-oncogene, AP-1 transcription factor subunit)
- FOXP3 (forkhead box P3)
- FURIN (furin, paired basic amino acid cleaving enzyme)
- FYN (FYN proto-oncogene, Src family tyrosine kinase)
- GAN (gigaxonin)
- GATC (glutamyl-tRNA amidotransferase subunit C)
- GH2 (growth hormone 2)
- GLI2 (GLI family zinc finger 2)
- GML (glycosylphosphatidylinositol anchored molecule like)
- HBZ (hemoglobin subunit zeta)
- HEXA (hexosaminidase subunit alpha)
- HLA-A (major histocompatibility complex, class I, A)
- HLA-DQB1 (major histocompatibility complex, class II, DQ beta 1)
- HLA-DRB1 (major histocompatibility complex, class II, DR beta 1)
- HNRNPA2B1 (heterogeneous nuclear ribonucleoprotein A2/B1)
- HNRNPK (heterogeneous nuclear ribonucleoprotein K)
- ICAM1 (intercellular adhesion molecule 1)
- ID2 (inhibitor of DNA binding 2)
- ID3 (inhibitor of DNA binding 3)
- IFNG (interferon gamma)
- IGF1R (insulin like growth factor 1 receptor)
- IKBKB (inhibitor of nuclear factor kappa B kinase subunit beta)
- IL2 (interleukin 2)
- IL21 (interleukin 21)
- IL21R (interleukin 21 receptor)
- IL6 (interleukin 6)
- ILF3 (interleukin enhancer binding factor 3)
- INS (insulin)
- JAK1 (Janus kinase 1)
- JAK3 (Janus kinase 3)
- JUNB (JunB proto-oncogene, AP-1 transcription factor subunit)
- KIT (KIT proto-oncogene, receptor tyrosine kinase)
- KLHL27 (kelch like family member 27)
- LCK (LCK proto-oncogene, Src family tyrosine kinase)
- LYN (LYN proto-oncogene, Src family tyrosine kinase)
- MARCO (macrophage receptor with collagenous structure)
- MARS1 (methionyl-tRNA synthetase 1)
- MIP (major intrinsic protein of lens fiber)
- MT4 (metallothionein 4)
- MYB (MYB proto-oncogene, transcription factor)
- MYBL2 (MYB proto-oncogene like 2)
- MYC (MYC proto-oncogene, bHLH transcription factor)
- NFKB1 (nuclear factor kappa B subunit 1)
- NFKB2 (nuclear factor kappa B subunit 2)
- NFKBIA (NFKB inhibitor alpha)
- NGFR (nerve growth factor receptor)
- NRP1 (neuropilin 1)
- OLAH (oleoyl-ACP hydrolase)
- OPTN (optineurin)
- OSM (oncostatin M)
- OTC (ornithine transcarbamylase)
- PAX5 (paired box 5)
- PI3 (peptidase inhibitor 3)
- PIP (prolactin induced protein)
- POLI (DNA polymerase iota)
- POMC (proopiomelanocortin)
- POR (cytochrome p450 oxidoreductase)
- PRKDC (protein kinase, DNA-activated, catalytic subunit)
- PRMT5 (protein arginine methyltransferase 5)
- PTH (parathyroid hormone)
- PTHLH (parathyroid hormone like hormone)
- REL (REL proto-oncogene, NF-kB subunit)
- RELA (RELA proto-oncogene, NF-kB subunit)
- RELB (RELB proto-oncogene, NF-kB subunit)
- REN (renin)
- REV1 (REV1 DNA directed polymerase)
- SEMA3A (semaphorin 3A)
- SLC2A1 (solute carrier family 2 member 1)
- SLN (sarcolipin)
- SPR (sepiapterin reductase)
- SRC (SRC proto-oncogene, non-receptor tyrosine kinase)
- STAT1 (signal transducer and activator of transcription 1)
- STAT3 (signal transducer and activator of transcription 3)
- STRADA (STE20 related adaptor alpha)
- SUMO1 (small ubiquitin like modifier 1)
- TAB2 (TGF-beta activated kinase 1 (MAP3K7) binding protein 2)
- TAT (tyrosine aminotransferase)
- TF (transferrin)
- TFAP2A (transcription factor AP-2 alpha)
- TFAP2C (transcription factor AP-2 gamma)
- TG (thyroglobulin)
- TNF (tumor necrosis factor)
- TP53 (tumor protein p53)
- TRAF6 (TNF receptor associated factor 6)
- UNG (uracil DNA glycosylase)
